sneeze reflex
Homo sapiens, Gene Ontology annotations

A reflex process that expels air forcibly from the mouth and nose in an explosive, spasmodic involuntary action resulting chiefly from irritation of the nasal mucous membrane.

Identifier: GO:0160023
Synonyms: sternutation
Parent terms: is a reflex
Aspect: biological process
Evidence codes: IBA biological aspect of ancestor; IEA electronic annotation; ISS sequence or structural similarity

Genes annotated directly (3):
- NMB (neuromedin B): involved in, ISS; IBA; IEA
- NMBR (neuromedin B receptor): involved in, ISS; IEA
- MRGPRX1 (MAS related GPR family member X1): involved in, ISS
